Organism: Homo sapiens
Source: Harmonizome dataset GeneSigDB Published Gene Signatures
Set type: PubMedID
Association: gene-PubMedID associations by PubMedID of publication reporting gene signature
Measurement: association by data aggregation

Genes (85):
CLN5, NID1, FHL2, AGAP1, AIRIM, MBNL2, GYPB, NMU, GATA1, EIF5A, SEMA3C, CFH, APOC1, KCNK1, MEIS2, SOSTDC1, PDE4DIP, HOXB2, TOR1AIP2, SLC6A14, CYTL1, RHAG, LUZP1, ROBO1, GYPA,
TFR2, TFRC, TBPL1, MTCL1, TRIB2, ANAPC10, ABCB1, LRRC8B, ITPRID2, ATF7IP2, STAM, TFPI, GLRX3, GALC, CYP7B1, CA1, ARHGAP29, FCER1A, ARL17A, XK, CTNNAL1, SYNJ1, SMOX, HDC, HSPA13,
AMMECR1, IL7, FZD7, PAPPA, APOE, H2AC25, CD24P4, JAG1, BRIX1, CD36, CDC40, GNAI1, TAF1D, SLC39A8, SSX2IP, SPRY1, IGSF3, KYNU, RAB11B, RFK, HBBP1, BACH1, ATP7B, SLK, RCOR3,
PHTF1, WRN, YES1, MCFD2, XPNPEP1, PDLIM5, GPC4, CXADR, DHRS3, PLIN2

Set: 16249385-Table3
Study: PMID:16249385
Link: http://genesigdb.org/genesigdb/signaturedetail.jsp?signatureId=16249385-Table3
